# muscle of the reproductive system

Organism: Caenorhabditis elegans
Source: WormBase anatomy annotations
Further genes annotated only to more specific terms: 551

Genes expressed here (3):
- cki-1 (Cyclin-dependent kinase inhibitor 1): WBPaper00003201
- pck-2 (Phosphoenolpyruvate carboxykinase): WBPaper00059520
- unc-62 (Homeobox protein unc-62): WBPaper00042262

Identifier: WBbt:0005786
Parent terms: is a muscle cell; part of reproductive system
Child terms with annotated genes: diagonal muscle (35); gonadal sheath cell (522); longitudinal male muscle (17)
